Organism: Homo sapiens
Source: Probes & Drugs

Targets (16):
- ANXA1 (annexin A1): inducer
- NR3C2 (nuclear receptor subfamily 3 group C member 2): agonist
- MLNR (motilin receptor): biochemical pActivity 4.6
- CYP3A4 (cytochrome P450 family 3 subfamily A member 4): biochemical pActivity 6.69
- CYP3A5 (cytochrome P450 family 3 subfamily A member 5): biochemical pActivity 7.0; cellular pActivity 7.24
- LMNA (lamin A/C): biochemical pActivity 4.6
- PGR (progesterone receptor): biochemical pActivity 8.37
- AMPC: biochemical pActivity 4.05
- NR1I2 (nuclear receptor subfamily 1 group I member 2): biochemical pActivity 5.56
- NR3C1 (nuclear receptor subfamily 3 group C member 1): agonist; biochemical pActivity 9.18; cellular pActivity 9.01; drug target
- ABCB11 (ATP binding cassette subfamily B member 11): biochemical pActivity 4.86; cellular pActivity 5.07
- AR (androgen receptor): biochemical pActivity 5.42
- NPSR1 (neuropeptide S receptor 1): biochemical pActivity 5.7
- RORC (RAR related orphan receptor C): biochemical pActivity 4.7
- MAPT (microtubule associated protein tau): biochemical pActivity 4.7
- PPARG (peroxisome proliferator activated receptor gamma): biochemical pActivity 4.75

Compound: CLOBETASOL PROPIONATE
